PMC3347317 F2
Homo sapiens, Enrichr library PFOCR Pathways 2023

Study: PMC3347317
Set type: genes read from a pathway figure of a published paper
Resource: https://pfocr.wikipathways.org/

Genes (13):
GP5, IRF3, IRF7, IRF9, ISG15, JAK1, RNASEL, STAT1, STAT2, TBK1, TLR3, TRAF3, TYK2
